Compound: Urate Oxidase
Species: Homo sapiens
Database: DSigDB
Evidence: text mining of abstracts

Genes named with it (4):
- SLC22A12 (solute carrier family 22 member 12): PMID 23231400, 20662700, 22000646, 20810651, 22038265, 22132991
- SLC25A16 (solute carrier family 25 member 16): PMID 23215688, 21585711, 22745806, 21452890, 20445229, 22332808
- SLC2A9 (solute carrier family 2 member 9): PMID 20810651, 20810651, 22038265, 22038265, 22132991, 22132991
- XDH (xanthine dehydrogenase): PMID 24407453, 21432936, 21182978, 23231400, 22655581, 20719377
